# L-serine transmembrane transporter activity

Organism: Bos taurus
Source: Gene Ontology annotations
Aspect: molecular function
Evidence codes: IBA biological aspect of ancestor; ISS sequence or structural similarity

Enables the transfer of L-serine from one side of a membrane to the other. L-serine is the L-enantiomer of 2-amino-3-hydroxypropanoic acid.

Genes annotated directly (3):
- SFXN1 (sideroflexin 1): enables, ISS
- SFXN3 (sideroflexin 3): enables, ISS
- SLC1A4 (solute carrier family 1 member 4): enables, IBA

Identifier: GO:0015194
Parent terms: is a L-amino acid transmembrane transporter activity
